Organism: Homo sapiens
Source: ChEA3 tissue library, fibroblast
Content: genes co-expressed with the factor in samples of this tissue

Co-expressed genes (300):
RP11-589B3.7 RP11-267M23.7 RPL6P9 RBM17P3 PCED1CP OR10V1 OR2A13P IGKV3OR2-268 KRTAP5-7 RP11-809H16.3 LINC00680 GNG8 CTD-2566J3.2 CTC-463N11.1 RP11-299A16.1 ATP5PFP1 S100A10 RP11-34E5.4 RP11-356O24.1 GOLGA2P4 SF3B6 RP11-963H4.2 PSMB1 SIX1 CTD-2331H12.8
AC006987.4 NDUFAB1 RP11-183C12.1 CNBP RP11-12D5.3 POLR2G PSMA1 NOP10 BP-2171C21.4 TMEM128 SNRPD2 POLR1H LSM10 RHBDF1P1 AC004556.1 RGS19 PSMA2 MRPL36 ATP5MC1P3 RP11-284B18.3 NDUFB9 ATP5PF TUBB8P5 NDUFA12 MTCYBP28
NDUFS8 CCDC28B EMC6 CDC123 RPSAP73 KTI12 NHP2 PSMD14 GTF2A2 RP5-862P8.3 CYCSP5 PSMB3 C19orf33 EIF3M CMB9-14B22.1 NDUFB10 CD58 HSPE1 TOMM6 PAK1IP1 GSTO1 NIF3L1 RP11-615J4.4 DAD1 COA1
PSMA3 PDZD11 NDUFA8 COX7A2 MRPL39 GLUD1P2 AIMP2 RBM22P13 ASF1A RP11-290L7.3 PPIL1 SSBP1 DPY30 RP11-129O7.2 DNPH1 ZNF184 AP000721.4 PGAP2 CHCHD2P7 ZNF565 APRT TTC1 PRDX1 GVINP2 NME1
CTD-2571L23.9 CD79B VSNL1 COX14 ATP5PO UFD1 RP11-638I8.1 DYNLL1 PDE4DIPP1 RPL37AP8 PAM16 LRRC17 TIMM23 NDUFS4 WDR83OS ISCA2 RP11-857B24.2 RP11-844G16.1 WDR82P1 RP11-123J14.1 CTC-320C6.1 EIF1P2 PRPSAP2 NDUFB4 COX6B1
NDUFB8 UQCRQ CIAPIN1 RPS13 L34079.2 RPL19P1 DPCD S100A6 CD9 IMP3 ZNF511 PSMA7 SH3BGRL3 ABCA10 COMMD3 GUCY2GP MRPL27 NCBP2AS2 PPIAP16 HS3ST5 HOXB6 ROMO1 BLOC1S2 PPIA AC011043.1
CCDC167 NDUFS5 GLRX2 LAMTOR5 KRT10-AS1 CLIC1 AC004967.7 ATP5MC1 ING4 MDP1 RP11-1081K18.1 SPATA31F3 ILF2 IGFBP6 AP1S2 ELL2P2 HINT2 MRPL18 ATP5ME STMN2 PSMC4 UXT ERAL1 NDUFB3 PSMB5
METTL27 BSCL2 ATP5PB RNF113A MDH1 NDUFC1 SNRNP40 TXNDC17 RPL12P8 RP11-723O4.3 GTF3C6 C11orf71 RNF151 ATRAID RPSAP24 YIF1B SRI ETFRF1 YAE1 USB1 OST4 G6PC3 CHIA CYC1 NDUFV2
ARPC2 UQCRC1 YWHAQ MIF GNG5 NBDY MTCH2 GSTP1 HMGN3 COX8A RP11-268I9.4 TSG101 MRPL22 RP11-57B24.1 DNAJA1 AC009313.2 MPG PFDN1 ARMC12 PSMA4 RP11-69I13.1 RP3-461F17.3 CTD-2535L24.2 CDK5 DUSP12
GAPDHP75 EMG1 TMSB4X GABARAPL2 METTL5 CCT2 RIOK2 CTD-2530H12.5 TIMM22 SLIRP MRPL55 CNPY1 PMF1 ZNF749 RBM4 PSMB6 MTRNR2L12 ACOT1 ACTL6A ELOF1 GLRX3 CTB-102L5.4 FAM32A MRPL9 SNRPC
CARD16 PROC COA4 DGUOK TMEM126A NIPSNAP3B TMEM42 OVCA2 SAMM50 CCDC160 UFSP2 RAB1A ARPC3 TIMP1 AASDHPPT PDCD10 EIF2B1 NIFK EAF1 JPT1 KANSL2 CCDC112 CD59 SDHD MRPS31
RLIG1 ACP1 TMEM70 STRA13 RP1-145M24.1 PARL NPRL2 MRPS11 RPL7P28 LYSMD2 MMADHC MGST3 S100A16 COX6C NDUFA13 TMEM147 MRPS12 HSPE1-MOB4 EMC4 LAMTOR3 COPE TAS2R50 ETHE1 RP11-178C3.1 VPS29

Transcription factor: ZSCAN16 (zinc finger and SCAN domain containing 16)
